Organism: Rattus norvegicus
Source: miEAA, miRWalk GO mature

microRNAs (9):
- rno-miR-30b-5p
- rno-miR-30c-5p
- rno-miR-221-3p
- rno-miR-222-3p
- rno-miR-214-3p
- rno-miR-494-3p
- rno-miR-30a-5p
- rno-miR-30d-5p
- rno-miR-30e-5p

microRNA set: GO0045787 positive regulation of cell cycle
